ZKSCAN8 (zinc finger with KRAB and SCAN domains 8)
Homo sapiens, ChEA3 tissue library, heart

Content: genes co-expressed with the factor in samples of this tissue

Co-expressed genes (300):
RBFOX2, TNKS2, OGT, SEC24B, BTAF1, FAM199X, NSD3, TNKS, XPO7, ZNF318, ZFR, MOB1B, MED1, POGK, IREB2, TTC17, RBM33, UBXN7, RIMOC1, SF3B1, ARL10, NR2C2, TARBP1, FOXJ3, TCF12,
MED23, WDR19, RBAK, MARCHF6, CCNT2, OTUD4, CHD2, ZNF664, ZDBF2, OSBPL9, ZBTB33, CHD8, U2SURP, MYSM1, ZFC3H1, WDR48, ABI2, SETD2, DDX17, ANKRD17, ICE1, HACE1, NIPBL, RCOR1, PURB,
SON, MBTD1, NCBP3, EMSY, RBM41, NPHP3, DMTF1, TP53BP1, GALC, LRCH1, RNF111, LMBR1, ZNF449, ZFYVE9, CHD6, ZNF606, PNISR, MALT1, CMTM4, CAPN7, CAPRIN1, CDK19, CDK13, RIMKLB, IPO8,
ZBTB34, RALGPS2, ETV3, ZNF507, BTBD7, KCTD3, BOD1L1, RPRD2, ARHGAP32, SUPT20H, JMJD1C, FIGN, WDR27, ATF7IP, LATS1, MAPK8, AKAP11, CTNND1, RBM26, ICE2, ZBTB26, NAPB, SPIN1, MAP2K4, KANSL1,
NCBP1, TTC14, CKAP5, ZNF623, TNIK, SOS1, MYEF2, CEP290, S100PBP, GPATCH8, SMAD9, RSF1, RNF38, ZMYM4, DICER1, ATF2, VPS54, TUT4, PPP4R3A, PIK3C3, TEAD1, SYNRG, ZBTB5, POLR2B, PRDM10,
PRP4K, UBR5, ZNF33A, VEZT, EPC2, HECTD2, TNRC6A, SIN3A, PBX1, CNOT6, TMED8, AHCYL2, CDK8, EIF4G2, KLHL15, ZNF510, ZNF12, NKTR, PJA2, OGA, SEC23IP, WASL, SP1, CPSF6, ZNF587,
USP9X, SUDS3, DNAJC13, EIF3A, SUCO, TFDP2, KIAA1143, MAP3K7, ANGEL2, WDR35, TBC1D5, ZNF532, FAM120B, NFYA, NUP153, LUC7L3, ZNF776, RAPGEF6, MTNAP1, DDX42, SIKE1, PHF6, DCAF7, SETDB1, KMT5B,
CMTR2, MLLT10, UBN2, SENP5, IPO9, NOL8, ZNF35, JMY, RHOBTB3, DCAF17, SCAF11, ZNF197, TPR, UBE4A, CDC23, RPL32P3, MIA3, LPIN2, N4BP1, WAPL, DZIP3, PALS1, FAN1, ZNF445, USP32,
ASXL1, POLG2, BAZ1B, PRPF8, AFF4, TTC28, BBX, NAA35, TP53BP2, RRAGB, PUM1, PIK3R4, ZFP62, PPWD1, CBFA2T2, CEP95, R3HDM1, RPL7AP10, RAPGEF2, OFD1, KIAA0753, RFX7, MRTFB, TMEM131, CCDC14,
TIA1, FUBP1, DHX40, LRP6, ARFGEF1, ZNF326, TTC3, RBBP9, CAMSAP2, ERI2, ZNF84, TPP2, UBR4, ZSCAN12, RANBP2, SH3YL1, PHF21A, ZNF827, ZNF621, CEP57, TRMT11, MAGI3, THAP12, SPATA7, WAC,
MAGI1, TENT2, AMER1, SMC5, HEATR6, PTAR1, ZMYM5, PRRC2C, TMEM184C, ARID4B, DOP1A, SMARCAD1, GUF1, PARP11, PTPRK, GIGYF2, TCERG1, ULK2, ARID2, ZNHIT6, DENND11, NUFIP2, KDM6A, ZDHHC17, ZSCAN9,
LEMD3, ATL2, DDHD2, SS18, TJP1, ZSCAN30, ELF2, CD2AP, FBXW2, TAF2, TRPC1, ACVR1B, MPHOSPH9, SAXO6, PDS5B, AHCTF1, SLC25A36, YEATS2, REST, YTHDC1, YTHDC2, ALG13, MTR, ZNF134, PRR14L
